Organism: Mus musculus
Source: Alliance of Genome Resources disease annotations
Evidence codes: IEA electronic annotation; TAS traceable author statement

Associated genes (5):
- Ewsr1 (Ewing sarcoma breakpoint region 1): implicated via orthology, IEA based on caz (Dme)
- Fus (fused in sarcoma): implicated, TAS (Fus<tm1.1Emcf>) PMID:29053787 | implicated via orthology, IEA based on FUS (Hsa), caz (Dme)
- Gsto1 (glutathione S-transferase omega 1): implicated via orthology, IEA based on GstO2 (Dme)
- Gsto2 (glutathione S-transferase omega 2): implicated via orthology, IEA based on GstO2 (Dme)
- Taf15 (TATA-box binding protein associated factor 15): implicated via orthology, IEA based on caz (Dme)

Disease: amyotrophic lateral sclerosis type 6
An amyotrophic lateral sclerosis that has material basis in mutation in the FUS gene on chromosome 16.
Identifier: DOID:0060198
Synonyms: ALS6; amyotrophic lateral sclerosis 6; amyotrophic lateral sclerosis 6, with or without frontotemporal dementia; autosomal recessive amyotrophic lateral sclerosis 6
Parent terms: is a amyotrophic lateral sclerosis; is a frontotemporal dementia
